VD7
Caenorhabditis elegans, WormBase anatomy annotations

Ventral cord motor neuron, innervates ventral body muscles, probably reciprocal inhibitor

Identifier: WBbt:0004598
Parent terms: is a ventral cord neuron; is a VD neuron

Genes expressed here (15):
- flp-3 (TPLGTMRF-amide): WBPaper00060815
- unc-30 (Homeobox domain-containing protein;Homeobox protein unc-30): WBPaper00059042; WBPaper00060123 | enriched, WBPaper00061651
- lin-41 (Protein lin-41): WBPaper00061922
- unc-46 (Lysosome-associated membrane glycoprotein 5): WBPaper00050266; WBPaper00060815 | enriched, WBPaper00061651
- unc-55 (Nuclear hormone receptor unc-55): WBPaper00041941
- unc-25 (Glutamate decarboxylase;Glutamate decarboxylase 1): WBPaper00003350; WBPaper00003619; WBPaper00050266; 1 more | enriched, WBPaper00061651
- lin-39 (Homeobox protein lin-39): WBPaper00059042; WBPaper00060123; WBPaper00062521 | enriched, WBPaper00066550
- npr-1 (Neuropeptide receptor npr-1): WBPaper00005157
- ceh-13 (Homeobox protein ceh-13): WBPaper00060123 | enriched, WBPaper00066550
- kin-20 (Casein kinase I isoform delta): WBPaper00059048
- dop-3 (Dopamine receptor 3): WBPaper00060815
- mab-5 (Homeobox protein mab-5): WBPaper00060123; WBPaper00062521
- ced-10 (Ras-related protein ced-10): WBPaper00005004
- unc-47 (Vesicular GABA transporter): WBPaper00002911; WBPaper00003619; WBPaper00050266 | enriched, WBPaper00061651
- ina-1 (Integrin alpha ina-1): WBPaper00057276

Genes expressed here: WBPaper00060123 (20):
- alr-1 (Homeobox ARX homolog alr-1)
- ceh-100 (Homeobox domain-containing protein)
- ceh-18 (Homeobox protein ceh-18;POU domain protein)
- ceh-20 (Homeobox protein ceh-20)
- ceh-21 (Homeobox protein ceh-21)
- ceh-30 (Homeobox protein ceh-30)
- ceh-38 (Homeobox protein ceh-38;One cut domain family member)
- ceh-39 (Homeobox protein ceh-39)
- ceh-41 (Homeobox domain-containing protein)
- ceh-44 (Homeobox protein cut-like ceh-44)
- ceh-48 (One cut domain family member)
- ceh-58 (Homeobox domain-containing protein)
- ceh-74 (Homeobox domain-containing protein)
- ceh-82 (Homeobox domain-containing protein)
- ceh-88 (Homeobox domain-containing protein)
- ceh-89 (Homeodomain-only protein)
- dve-1 (Homeobox protein dve-1)
- nsy-7 (Transcription factor nsy-7)
- unc-62 (Homeobox protein unc-62)
- zag-1 (Zinc finger E-box-binding homeobox protein zag-1)

Genes expressed here: enriched, WBPaper00061651 (52):
aat-3, tpan-1, tent-5, pck-1, rilp-1, H14E04.3, ttr-39, unc-76, unc-18, F46A8.13, pfn-1, nac-3, mab-9, cah-2, F28E10.1, T05H10.1, nlp-15, twk-46, oig-1, ears-1, eat-6, M04F3.4, ZK54.3, smvt-1, lntl-1,
glna-3, C06E7.2, Y53F4B.45, snb-1, Y67D8C.9, C46C2.2, cle-1, W07E11.1, R05D7.3, tsp-7, unc-70, F58F9.1, cebp-1, ZK121.2, rskn-1, T13A10.2, ctc-2, nssp-19, ctc-3, F14B8.5, Y43F8B.2, F21D12.3, kcc-2, hsp-70, mua-3,
madd-4, T20B3.14

Genes expressed here: enriched, WBPaper00061651; WBPaper00066550 (18):
ida-1, chdp-1, zip-2, E04F6.10, ZK380.6, D1079.1, nlp-78, nssp-12, unc-115, Y64G10A.7, nssp-7, twk-43, flp-15, spi-4, Y54E2A.10, ilys-4, ubq-1, F54E12.2

Genes expressed here: enriched, WBPaper00066550 (71):
acr-9, acy-4, aqp-2, btbd-10, C34B2.9, cal-2, CD4.1, ckr-2, cox-7C, cpd-2, cwn-2, des-2, E04F6.9, exp-2, F11D5.1, F13E6.1, F22B7.9, F26E4.3, F38B2.4, F39B3.7, F45E1.1, F52D10.2, F55C10.5, faxc-1, flp-9,
frm-1, frpr-7, git-1, gnrr-1, hosl-1, hpo-28, lev-11, lgc-50, lgc-9, linc-7, lrch-1, lurp-1, mboa-1, mboa-7, mec-12, mig-13, mom-5, msa-1, nas-29, nlp-13, nlp-61, nosr-1, npr-25, nssp-32, nssp-58,
pccb-1, pck-2, pdhk-2, pha-1, prk-1, pxn-1, R05G6.10, R10E11.6, ser-2, str-155, sym-3, T07F12.4, T10B10.4, twk-30, txt-13, tyra-2, unc-54, unc-57, VM106R.1, Y41C4A.17, ZK652.8
